Organism: Mus musculus
Source: miEAA, miRWalk GO mature

microRNAs (7):
mmu-miR-7b-5p, mmu-miR-9-5p, mmu-miR-34b-5p, mmu-miR-541-5p, mmu-miR-425-5p, mmu-miR-15a-5p, mmu-miR-301b-3p

microRNA set: GO0050688 regulation of defense response to virus
